GO term: troponin C binding
Species: Danio rerio
Database: Gene Ontology annotations
Description: Binding to troponin C, the calcium-binding subunit of the troponin complex.
Identifier: GO:0030172
Parent terms: is a cytoskeletal protein binding
Aspect: molecular function
Evidence codes: IBA biological aspect of ancestor

Genes annotated directly (3):
- tnni1d (troponin I, skeletal, slow d): enables, IBA
- tnni2a.4 (troponin I type 2a (skeletal, fast), tandem duplicate 4): enables, IBA
- tnni2b.1 (troponin I type 2b (skeletal, fast), tandem duplicate 1): enables, IBA
